Transcription factor: KLF1 (KLF transcription factor 1)
Species: Homo sapiens
Database: ChEA3 tissue library, osteoblast
Content: genes co-expressed with the factor in samples of this tissue

Co-expressed genes (300):
RP11-404K5.1, RASGEF1C, OR7E21P, HS3ST6, CST4, RP11-448K10.1, FPR1, AP002414.1, OR6C65, TRBV13, AC009238.6, ATP5MGP3, CTD-2576D5.2, RP11-467L13.4, RP11-57G10.1, RP11-88L20.1, RP11-989E6.1, SNRPCP10, TRAJ10, VN1R9P, LAIR2, CTD-2022H16.3, POU2AF2, AC010184.1, CTB-113I20.1,
DYNLL1P2, MTCYBP13, RP5-967N21.7, CCDC71, TCP11X1, RP11-374M1.7, SPINK8, MEIKIN, SPAG11A, NKX2-6, RP11-529H20.3, GATB, ANKK1, PIK3R5, SUB1P2, TMX2, RP11-208G20.2, C12orf43, HCK, DUTP8, KRT8P22, KLHDC7A, FOXN3P1, TUBB8P8, STRA8,
UBFD1P1, KATNB1, MFSD6L, CD8B, PDE2A, UTP4, RP11-409K20.7, ADSL, LY6H, KCTD17, PSMD3, SNX11, OPN1MW, RP11-613G13.1, RUVBL1, FTLP12, GPN1, CICP19, TIMM22, IZUMO1R, DRG2, DEFA3, FARSA, PRMT1, ILF2,
PTGER4P3, GTF3C5, PEF1, RP11-326I11.1, PSMD13, DCTN2, SENP3, MRPL49, ATP6V0D1, TBL3, RTCB, CDK4, APEH, APEX2, ACO2, EIF4A1P2, GPS1, TUBB4A, MCRS1, NDUFV1, METTL2A, POLDIP2, KARS1, AHCY, USP39,
AIF1L, ACY1, GSS, DIABLO, SARS2, GFRA3, CTC-448F2.3, BAK1, EEF1G, PUF60, MLH1, RP11-548K23.11, ERAL1, MECR, SUCLG1, FAM163A, UQCRC2, CCT7, COPS6, F11R, AMPH, POLD2, NELFE, PPP1CA, EIF4A1P10,
UQCRC1, CDIP1, COPZ1, NOC4L, MRTO4, PPIA, DMAC2, PXDNL, PES1, CCT3, MACROH2A2, CDH12P1, CDH12P3, RP11-974F13, RPA2, POLE3, FKBP4, PSMC3, DRG1, NIPSNAP1, SNX17, SDHC, CIAPIN1, ATP5F1B, KCNU1,
SCN4B, NUP88, MRPL37, TUFM, NUP93, ATPAF2, EFNA1, CCL4, EIF4A1, NLE1, RUVBL2, HADHA, LPAR3, TP53, APEX1, PDCD2L, LRRC20, L3MBTL2, GRHPR, C3AR1, URM1, HSPA8P1, CCL8, PNRC2P1, THOC3,
RALY, SAP30BP, KYAT1, PRMT5, ALOX5, MRPL38, NRG2, EIF3I, PSME3IP1, TMEM101, DAXX, EXOSC2, ELP6, ELAC2, UNC5A, YJU2, LSM4, INPP5D, COQ9, RPS6KA1, GOT2, RFT1, EEFSEC, RP11-544M22.13, HSPBP1,
EIF3D, PPIE, RP11-558O12.1, RP3-401D24.1, ACOT7, PSMB5, BYSL, SINHCAF, RCL1, TUBG1, SAMM50, ACTR1A, POC1A, FOXA3, USP18, RASSF10, SLC25A5, EIF6, NELFCD, PDLIM4, RPA1, RP11-317B3.2, PSMC4, MYG1, NFYC,
KLK13, MRPS2, KRT18P28, ARRB2, RTF2, STOX1, UNC45A, SH3BP1, CRYGD, TNIP1, GRM2, SNRPA, PMPCA, OR7E11P, SLC25A11, WDR46, SNU13, TGM4, OTUB1, KLHDC3, MRPL17, UBL7, AP1M1, IFT46, CTNNBL1,
AC092106.1, MTCH1, SNRNP40, GPANK1, NIF3L1, RAB5C, IFRD2, PTGES2, DNAJA3, ARSI, ERI3, BABAM1, VPS72, HMBS, CDH12P4, PHB2, TRUB2, PRPF19, HACL1, ASB9, JMJD7, CAPG, ECHS1, PKM, ANAPC7,
CDT1, CCT4, IL11, ETV4, AC243790.1, CCDC22, KCTD14, FOXRED1, EEF1A1, PLEKHB1, TIMM23, SHKBP1, RPSAP60, NUBP1, FASTKD4, FMNL1, FIBP, USF1, EIF2B3, BRMS1, JUP, MCM5, SUV39H1, GFM2, AHSP
